Kinase: ITK (IL2 inducible T cell kinase)
Organism: Homo sapiens
Source: KEA3, mentha library
Content: binding partners from mentha

Interacting proteins (36):
KPNA2, GRB2, GAB1, DOK1, HSP90AB1, DYNC1I2, SPRR2A, SOCS1, ERBB3, CDC37, KHDRBS1, SMURF1, ABI1, ERBB2, CD2, MET, IKBKG, G3BP1, LCP2, HSP90AA1, PPIA, WAS, IBTK, NSUN6, HNRNPK,
FGFR1, FUS, FASLG, CBL, ITK, PLCG1, LAT, FYN, GAPDHS, EGFR, SRC
